Gene list: TG(20:4(8Z,11Z,14Z,17Z)/o-18:0/20:5(5Z,8Z,11Z,14Z,17Z))
Species: Homo sapiens
Database: Harmonizome dataset HMDB Metabolites of Enzymes
Link: http://www.hmdb.ca/metabolites/HMDB55682
Set type: metabolite
Association: protein-metabolite associations by manual literature curation
Measurement: association by literature curation

Genes (34):
- APOA1 (apolipoprotein A1)
- APOA4 (apolipoprotein A4)
- APOA5 (apolipoprotein A5)
- APOB (apolipoprotein B)
- APOC3 (apolipoprotein C3)
- APOE (apolipoprotein E)
- CD36 (CD36 molecule (CD36 blood group))
- CEL (carboxyl ester lipase)
- CES1 (carboxylesterase 1)
- CETP (cholesteryl ester transfer protein)
- CPT1A (carnitine palmitoyltransferase 1A)
- CPT1B (carnitine palmitoyltransferase 1B)
- CPT2 (carnitine palmitoyltransferase 2)
- DGAT1 (diacylglycerol O-acyltransferase 1)
- DGAT2 (diacylglycerol O-acyltransferase 2)
- LIPA (lipase A, lysosomal acid type)
- LIPC (lipase C, hepatic type)
- LIPE (lipase E, hormone sensitive type)
- LIPF (lipase F, gastric type)
- LIPG (lipase G, endothelial type)
- LPL (lipoprotein lipase)
- MGLL (monoglyceride lipase)
- MOGAT1 (monoacylglycerol O-acyltransferase 1)
- MOGAT2 (monoacylglycerol O-acyltransferase 2)
- MOGAT3 (monoacylglycerol O-acyltransferase 3)
- MTTP (microsomal triglyceride transfer protein)
- P4HB (prolyl 4-hydroxylase subunit beta)
- PLB1 (phospholipase B1)
- PNLIP (pancreatic lipase)
- PNLIPRP1 (pancreatic lipase related protein 1)
- PNLIPRP2 (pancreatic lipase related protein 2 (gene/pseudogene))
- PNPLA3 (patatin like domain 3, 1-acylglycerol-3-phosphate O-acyltransferase)
- PNPLA4 (patatin like domain 4, phospholipase and triacylglycerol lipase)
- SLC27A1 (solute carrier family 27 member 1)
